# Pleural Diseases

Organism: Homo sapiens
Source: Harmonizome dataset HuGE Navigator Gene-Phenotype Associations
Set type: phenotype
Association: gene-phenotype associations by automated GWAS curation
Measurement: genetic association by text-mining

Genes (10):
MMP1, MMP12, CCDC97, NLRP3, TIMP2, MMP9, GC, TGFB1, CARD8, TNF
